# GATA5 (GATA binding protein 5)

Organism: Homo sapiens
Source: ChEA3 tissue library, heart
Content: genes co-expressed with the factor in samples of this tissue

Co-expressed genes (300):
EPHB3, LRRN4, LRFN1, PRRT4, COL18A1, MDK, MAGEF1, PLD3, MMP15, SMTNL2, MAGED2, HCN4, FAM171A2, WFIKKN1, DACT1, SMAD6, SPSB4, TMEM132A, KIF26B, CENPVL3, NKX2-6, SREBF2, IRX4, ADGRB2, SOX12,
MGAT3, MIR1915HG, ZSCAN1, DKKL1, PRR5, RIMS3, SLC26A11, NISCH, TLE6, CPS1, C1QTNF4, CDH3, NT5C3B, GRIA4, WDR6, RTN4RL1, KNDC1, BAMBI, ITM2C, PSAPL1, AMHR2, GATA4, DOK4, ERBB2, TNNI1,
NME4, WDR86, NEURL2, ABCA7, CPXM1, PGAM1, FAM201B, CPSF1, PFKP, PBX4, DHRS13, PRMT6, CTB-60B18.23, NKX2-5, STRA6, DEAF1, ATP1A1, PTOV1, WNT11, ARHGAP39, CYTH2, QPRT, IFT140, EFNB3, NAT14,
PTH2, VCAM1, B4GALNT4, MEIS2, SMARCA4, NTF4, RAVER1, ID4, SMO, UNC5B, BMP2, KIF26A, RADIL, USP11, IRF2BPL, IRX2, TBX2, RSPH14, PRXL2B, ARHGEF4, PAQR6, OBSL1, PCSK4, PNMA8B, CACNG6,
PCDHA2, PLPPR3, AKAP8L, LRRC41, PIGQ, EHMT2, ANXA6, MAGEL2, IRX2-DT, MSX2, PTH1R, KCNH7, AMH, TRPC3, CCDC60, PCDHA11, BEX2, GJA3, KIAA0319, SC5D, WNT2, BMP7, SDK2, PNMA8A, CNTN5,
SLC29A4, MATCAP1, SHROOM2, ANKRD63, TSPYL3, PCDHB2, OGDHL, USH1G, SORCS1, CRB2, RXRG, TMEM9, PCED1A, PCDHA10, AP000344.4, ZNF512B, CUL7, SORCS3, IRX1, IGSF3, PJA1, AL034550.1, NICOL1, C9orf50, USP22,
BEX3, APBA2, ARHGAP45, SEPTIN9, IL17D, FOXP4, PEMT, ZNF74, NDN, ASPNAT, SMARCB1, FBXO46, GPRC5C, FZD2, ZNF837, GYG2, MAGED1, ZNF503, UBA1, LRRC75B, PCDHA6, TPI1, MDFI, EXTL3, EXOC7,
FGFR3, NRSN2, ADGRG7, TGIF2, NYNRIN, IGF2BP2, EZR, MAN1C1, FGD1, TMEM221, CRABP2, SAMD11, CACNA1D, SLC30A3, NTN3, NAA40, ID3, MIF, PCDHAC1, VWDE, JPH3, SLC22A17, CACNA1G, RP11-544M22.13, TMEM51,
MVB12B, TAFA4, FBN2, ICAM4, PGAP6, TRIM24, PYGO2, WHRN, ZNF775, BRAT1, NINL, ACP3, COX6A1, PAGR1, RBM15B, MVB12A, SMIM45, SH3GLB2, LLGL1, ASTN1, CBARP, CCDC8, SH3GL3, HAPLN4, TSPAN15,
H1-10, TMEM161A, MCRIP2P1, KCNQ5, LRRC61, PABPN1, DHDH, MACROH2A2, BIK, KDM5C, CACHD1, LBH, FBXW9, ZFPM1, NAP1L3, COL4A5, KLHL14, ANKRD16, ZNF497, ADAMTS13, PANX2, XKRX, MARCKSL1, ZMYM3, PAK4,
BEX1, COL11A2, GAS2L1P2, FGF16, IL25, KHSRP, GAL3ST3, SHD, TBX10, PCDHB8, DBN1, CCDC102A, PIERCE1, TRH, STK26, UNC5CL, RABL6, LLGL2, HDAC6, RASSF5, ZNF467, NELFA, ENO1, B3GALT6, EMID1,
REEP6, TMEM235, CREM, MMP11, SLC34A3, COL22A1, ADCK5, COL13A1, ADAMTS19, RHBDD2, TCF3, C1orf159, BEX4, XXYLT1, MEX3A, SIRAL2, DNMT3A, AKAP17A, PI4KAP2, SEPTIN12, ZNF48, EPPK1, VWA5A, ALK, EIF4EBP1
